Right atrium familial dilatation
Homo sapiens, Enrichr library Rare Diseases AutoRIF ARCHS4 Predictions

Set type: genes associated with a disease
Resource: https://amp.pharm.mssm.edu/geneshot/

Genes (200):
SLC5A12, AADAC, DPEP1, OTC, C8B, CYP3A4, PLCB3, CDH16, DGAT1, NAT8, MTND4P20, CYP2D6, RNF128, ENPEP, GLYCTK, MGAT4B, RP11-407N17.3, UGT1A4, TDO2, GBA3, SLC28A1, HRG, PLA2G12B, ORM2, HSD17B6,
SLC2A2, SLC22A7, UMOD, FBP1, BHMT, APOC3, ASGR2, C4BPA, C6, UNC5CL, MEP1A, AGXT, CFI, CFB, MAOA, GATM, SLC22A12, TMEM82, GC, F13B, HAO1, PON1, SLC38A4, F9, HP,
CYP2J2, MTTP, PKHD1, SELENOP, FGL1, AQP2, SERPINA1, TMEM37, A1CF, SLC17A4, CERS2, CYP2C18, DPYS, SERPINA4, MST1, FGA, ALB, SLC39A5, SLC34A1, VTN, FTCD, PROC, AGXT2, ITIH4, G6PC1,
PDZK1, CYP2C9, EHHADH, SEC16B, VEGFA, UGT1A9, SERPINC1, ACOT12, HPR, BAAT, PCK1, SLC5A9, MOGAT2, CCL15-CCL14, CPB2, MBL2, ADAMDEC1, GOLT1A, GSTA1, SLC10A2, PCK2, KHK, F11, C3, MAT1A,
AMBP, CYP4F12, APOC1, ARG1, EPHX2, SLC23A1, SLC7A9, CES2, ACE2, SLC22A1, VIL1, CYP4F2, MYO1A, PRAP1, APOH, C4A, ACSM2B, C2, C8A, HABP2, GJB1, PLG, HGD, MAOB, CLCNKA,
ALDOB, ACSM5, ITIH1, KHNYN, SLCO1B1, TMEM176A, ANG, ANGPTL3, APOC4-APOC2, CYS1, MST1L, HNF4A, C1orf115, MEP1B, AFM, F2, CTNND1, F10, UGT2B4, APOA4, SLC13A2, MTARC2, ENTPD5, TMEM176B, UGT2B7,
CUBN, EPS8L3, SLC39A14, HPD, CYP4A11, ABCG8, SI, HPN, AKR7A3, ADH6, MMP15, KNG1, XPNPEP2, TGOLN2, AKR1C4, GUCA2A, FGB, BHMT2, PBLD, SLC6A19, NR1H4, H6PD, CYP2A6, CREB3L3, CDHR2,
SLC12A1, GCG, HPX, EPCAM, CLRN3, SLC5A1, KCNJ1, NAT2, CYP2C8, AOX1, ANPEP, CDHR5, TMPRSS6, MAN1A1, NR1I2, AMN, RBP5, CPO, TM4SF4, CFHR5, TJP2, USH1C, UGT2A3, AOC1, ALDH4A1
